PMC6127670 F7
Homo sapiens, Enrichr library PFOCR Pathways 2023

Study: PMC6127670
Set type: genes read from a pathway figure of a published paper
Resource: https://pfocr.wikipathways.org/

Genes (15):
HSPA12B, PDHX, ACO2, SDHA, HSPA9, DLD, UNK, CKMT2, KGD4, OGDH, CS, CKM, PDHB, GCM1, DNAJB6
